Organism: Homo sapiens
Source: Orphanet rare diseases and associated genes

Associated genes (1):
- CDC42 (cell division cycle 42): disease-causing germline mutation(s), PMID:31271789

Disease: NOCARH syndrome
A rare unclassified autoinflammatory syndrome characterized by neonatal onset pancytopenia, type I interferon-dependent multisystemic autoinflammation, painful rash with variable frequencies and hemophagocytic lymphohistiocytosis. Failure to thrive, fever, gastrointestinal/upper respiratory tract infections, enterocolitis, hepatosplenomegaly, myelofibrosis and neurodevelopmental delay are other common clinical features. Facial dysmorphism including macrocephaly, mild frontal bossing, sparse hair, mild hypertelorism, depressed nasal bridge can be present.
Identifier: ORPHA:619363
Parent terms: is a Rare systemic or rheumatologic disease with inflammatory bowel disease; is a Genetic autoinflammatory syndrome with skin involvement; is a Primary hemophagocytic lymphohistiocytosis without hypopigmentation; is a Rare hereditary autoinflammatory disease; is a Autoinflammatory syndrome with skin involvement; is a Unclassified autoinflammatory syndrome
